# KP-3

Organism: Homo sapiens
Source: Harmonizome dataset COSMIC Cell Line Gene Mutation Profiles
Set type: cell line
Association: gene-cell line associations by mutation of gene in cell line
Measurement: gene mutation by data aggregation

Human pancreatic cancer cell line, obtained from liver metastases of pancreatic tumors. (BRENDA Tissue and Enzyme Source Ontology, BTO_0003551)

Genes (428):
DZANK1, CHIT1, ELK1, GNAS, ZNF750, CD99L2, SYT16, NDST1, BSN, OR13A1, COL5A3, PRB3, CRYGA, UBASH3B, KIF15, FBN3, CALB2, FAM184B, MADD, STEAP4, HNRNPA1, NF1, SLC19A3, PDRG1, TNPO1,
FRY, GABBR1, PDZRN3, NGEF, LHCGR, MELTF, PCDHA1, MAS1, RASSF6, SLC47A1, IDH1, SPTBN5, TRIM48, SLC2A2, CDCA7, OTUD4, ZNF585B, CCDC74B, MT1X, GSR, SLC25A15, TCF20, MYH2, FLT3, C1QTNF12,
UGDH, GNAI1, CCDC88A, PTX4, UGT1A4, BOD1L1, SCAF4, PACS1, EVC, TRH, PTPRT, CACNA1A, XPOT, SCAP, CEP120, RGPD3, MCM3, AP2B1, EFCAB8, SORCS2, CPZ, WDFY4, AHNAK2, TTN, CALHM1,
IQGAP3, NKX2-8, SCRT1, THRSP, CD300C, MYSM1, ADGRV1, PDE3A, OR4N4, ERI3, SLC25A25, OR6C6, MAN2B2, PTPRN2, CNR2, MACROD2, LAMB4, COL16A1, AGR3, UNC5B, AKAP7, IGFN1, KMT2C, PAPPA2, KNL1,
NDN, CRIP2, ABCD3, ADCY3, GRM5, S1PR4, ITIH3, PMS2, ASH2L, BICDL1, CATSPERT, STT3B, SLC44A3, SOX17, ARHGAP28, MGAM, KRTAP27-1, HOXA1, ZFHX3, CDH26, CCDC157, OR8U1, COL4A5, KAT6B, TEX12,
WNT7B, OR4K5, UVSSA, GSS, ACOD1, SETD1A, MAN1A1, GYG2P1, NBPF10, SEMA6A, ASTN2, PCNT, SLC5A10, KIAA1614, DTX1, TGS1, HYDIN, ERCC6, LIMS2, SMAD4, AHRR, KRTAP10-8, FAT3, AHNAK, TMEM86A,
TRIM51, NXPE4, PRR12, TMEM143, TANC1, LMTK2, TTBK2, ABCA13, DCLRE1B, MYH9, FIGN, OR52J3, OR2G3, MYNN, ANKZF1, FLNA, JPH3, MAZ, CILP, LOXL1, DNAI4, MAPK10, NFYC, TMEM54, SLC9A9,
OSGEPL1, MYH3, NLRC5, LEFTY2, SH2D1B, UBR5, SART1, ZFP14, DAPL1, SACS, ZDHHC11B, DNASE1, PRR18, RRP12, KLHL5, KCNMA1, OR2T8, ABCB5, OLFML1, GGT5, OR5I1, CHD7, CA1, SMAD9, DCDC2B,
CNTN1, HR, MFSD2A, MYH8, PARD3, PER2, LRP5, NLRP4, CCDC110, IGF1R, KLHL15, NALCN, KLB, MEF2A, HPR, FAM171A2, DLL1, OR2T27, ALB, LYPLAL1, TNS1, ZNF473, STAP2, TRPV2, TANC2,
CLASP1, ADAMTS9, CFTR, CECR2, NCAM1, PAMR1, TP53, P2RY6, CRIPAK, SERPINA9, HSP90B1, AKR1D1, LRP1, UBXN10, NOD1, LMTK1, THADA, ANXA10, PTPMT1, TBC1D8, KIF20B, ZNF19, GPR137, CD33, SYCP3,
ENO4, HRH2, ANKRD30B, TBCCD1, NSD1, MAD1L1, BCORL1, ZBTB3, RNF40, TP53TG1, DNAH11, S100PBP, NLRP6, GATA2, GOLGA6C, TAF1, CTNND1, SULF1, RERE, SLC2A10, MUC4, CYP4A22, ST6GAL2, USP51, NICN1,
TNR, KRAS, BAZ1B, ACTL9, TOP1MT, MS4A14, KANK4, PARP4, ANKRD36C, MUSK, L2HGDH, TMEM131, PIWIL1, MST1, JAG1, LMTK3, DDB1, PLCB1, GLP2R, BRINP3, GATB, MRC2, NEBL, NF2, HYAL4,
PFKP, LRRC43, FREM1, DRAM1, TMEM167B, ALK, PPFIBP1, PCGF3, VCAN, AVPR1B, SLC7A4, CFAP46, ADRA2B, PRKRIP1, SF1, AIFM2, PHB2, SSBP4, ATP2B2, BFAR, CAND2, TRIM7, LRRC7, SPTB, PHLDB2,
CEP44, FLVCR1, ITGA6, YJU2B, LAMC3, PRR13, FOXS1, PTPRB, PGM2, SLIT1, OTOP2, CILP2, PCDHB12, ANKRD11, RGN, SPRN, MAEA, DPP3, MRM2, OPLAH, ATMIN, AVIL, IFNA17, UBN2, HEATR5B,
LCP2, TTC24, OLFM3, PHF14, H1-4, BMS1, ACADS, ARID1A, RBMS2, ADCK1, SCN5A, SPAG11B, MARCO, IGSF6, USP25, KDELR2, ABL2, RDH16, WDR64, PRKD1, DDC, BSX, DNAH2, GPN1, RAPSN,
PLXNB1, BCL11A, PCDHA11, EPHA5, HYCC1, SPEN, CGB2, COL4A4, ABRAXAS2, HS3ST1, ANKRD36, KMO, ACSS3, ZNF236, NELFCD, GHSR, CHD1L, KCNA1, ABHD15, AMY2A, PARVA, SCUBE2, MYT1, COL19A1, PDGFRB,
NECAB1, HIC1, HEPHL1, KRT76, ITGA11, MAP3K20, CALCA, HTR1A, KCTD18, THSD1, PLSCR3, ZNF605, MMS22L, PGGHG, ALOX12B, SQLE, CCDC127, DNAJC25, TRHDE, PRR5, TMTC4, IL1RAP, CHTF18, EXO1, ARHGAP21,
SPDYE1, FUT8, IGSF3
